Rocio virus: curated Gene Ontology annotations
Source: UniProt-GOA
Evidence codes: ISS sequence or structural similarity

ATP hydrolysis activity (molecular function, GO:0016887)
- Q32ZD4 (Genome polyprotein): enables, ISS

extracellular region (cellular component, GO:0005576)
- Q32ZD4: located in, ISS

host cell cytoplasm (cellular component, GO:0030430)
- Q32ZD4: located in, ISS

host cell endoplasmic reticulum membrane (cellular component, GO:0044167)
- Q32ZD4: located in, ISS

host cell nucleus (cellular component, GO:0042025)
- Q32ZD4: located in, ISS

virion membrane (cellular component, GO:0055036)
- Q32ZD4: located in, ISS
